PMC3284544 F5
Homo sapiens, Enrichr library PFOCR Pathways 2023

Study: PMC3284544
Set type: genes read from a pathway figure of a published paper
Resource: https://pfocr.wikipathways.org/

Genes (10):
BID, DAXX, DIABLO, FADD, FAS, HTRA2, TANK, TNF, TRADD, TRAF2
